ZNF350
Homo sapiens, Harmonizome dataset Pathway Commons Protein-Protein Interactions

zinc finger protein 350.  (NCBI Entrez Gene Database, 59348)

Link: http://www.ncbi.nlm.nih.gov/gene/59348
Set type: interacting protein
Association: protein-protein associations from low-throughput or high-throughput protein-protein interaction data
Measurement: association by data aggregation

Genes (8):
- ATF7IP (activating transcription factor 7 interacting protein)
- NEK1 (NIMA related kinase 1)
- UBC (ubiquitin C)
- RBBP8 (RB binding protein 8, endonuclease)
- HNF4A (hepatocyte nuclear factor 4 alpha)
- BRCA1 (BRCA1 DNA repair associated)
- TRIM28 (tripartite motif containing 28)
- RNF11 (ring finger protein 11)
